# somite development

Organism: Rattus norvegicus
Source: Gene Ontology annotations
Aspect: biological process
Evidence codes: IBA biological aspect of ancestor; IEA electronic annotation; ISO sequence orthology; ISS sequence or structural similarity

The progression of a somite from its initial formation to the mature structure. Somites are mesodermal clusters that are arranged segmentally along the anterior posterior axis of an embryo.

Genes annotated directly (4):
- Ihh (Indian hedgehog signaling molecule): involved in, IEA; ISO
- Meox1 (mesenchyme homeobox 1): involved in, IBA; IEA; ISO
- Meox2 (mesenchyme homeobox 2): involved in, IBA
- Smo (smoothened, frizzled class receptor): involved in, ISS; ISO

Genes annotated directly: acts upstream of or within, ISO (6):
Wnt11, Rad51b, Rbbp6, Nog, Wnt5a, Nup133

Genes annotated directly: involved in, ISO (6):
Loxl3 Frzb Mthfd1 Shh Ptch1 Mthfd1-ps1

Further genes annotated to more specific terms (72):
Abi1, Atm, Axin2, Bmpr1a, Cobl, Crb2, Dkk1, Dll1, Dll3, Ep300, Epb41l5, Foxa2, Foxb1, Foxc1, Foxc2, Foxf1, Gdf3, Hes7, Ifitm1, Kat2a, Kdm6a, Lef1, Lfng, Lhx1, Lrp6,
Med12, Mesp1, Mesp2, Mib1, Msgn1, Myf5, Myf6, Nckap1, Nkx3-1, Nle1, Nrarp, Otx2, Palb2, Pax1, Pcdh8, Plxna2, Pofut1, Poglut1, Ppp2r3a, Prkdc, Psen1, Psen2, Rbpj, Ripply1, Ripply2,
Ror2, Scx, Sema3c, Sfrp1, Sfrp2, Six1, Six4, Smad3, Smad4, Taf10, Tbx18, Tbx6, Tbxt, Tcap, Tcf15, Tmed2, Tp53, Ttn, Wdr19, Wnt3a, Xrcc2, Zeb2

Identifier: GO:0061053
Parent terms: is a epithelium development; part of embryo development
Child terms with annotated genes: somitogenesis (71); myotome development (3); sclerotome development (4)
